# TEX14 (testis expressed 14, intercellular bridge forming factor)

Organism: Homo sapiens
Source: KEA3, GTEx.coexp library
Content: genes co-expressed with the kinase across GTEx samples

Co-expressed genes (300):
ACR, ACRBP, ACRV1, ACTL8, ADAD1, ADAD2, ADAM18, ADAM2, ADAM29, ADAM30, ADAM32, AGBL5, AKAP3, ANKRD30BL, ANKRD31, ANKRD7, ASZ1, ATP8B3, ATP8B5P, AURKC, AXDND1, BOD1L2, BOLL, BRD8, BRDT,
BTG4, C16orf90, C16orf95, C16orf96, C18orf63, C1orf167, C1orf56, C1orf94, C5orf47, C5orf58, C9orf43, CALR3, CAPN11, CATSPERD, CATSPERE, CATSPERG, CATSPERT, CCDC136, CCDC157, CCDC158, CCDC172, CCDC42, CCDC62, CCDC87, CCER1,
CCHCR1, CCT6B, CETN3, CFAP184, CFAP206, CHCT1, CNTD1, COX6B2, COX7B2, COX8C, CTCFL, CUL3, DAW1, DAZL, DCAF4L1, DCAF4L2, DDX20, DDX4, DDX43, DEUP1, DMRT1, DMRTB1, DMRTC2, DNAAF8, DNAH8,
DNAJC5G, DNHD1, DNM1P46, DOT1L, DPEP3, DPY19L2P2, DRC10, DRC5, DRC7, DSCR8, DYDC1, EFCAB5, EFCAB6, EID3, ERICH6, EXD1, FAM186B, FAM225A, FAM225B, FAM228A, FBRS, FBXO24, FBXW5, FKBP6, FMR1NB,
FNDC11, FOXN4, GAPDHS, GGA1, GLB1L, GMCL2, GPR137, GRK4, GSTM3, GTSF1, HDGFL1, HENMT1, HORMAD1, HORMAD2, HSF2BP, HSF5, IFT122, IHO1, IL13, INCA1, IQUB, IZUMO4, KASH5, KCTD19, KDM1A,
KDM4D, KDM5B, KIF24, KIF4B, KLHL10, KRABD1, KRT18P55, LCA5L, LDHAL6B, LDHC, LEF1-AS1, LINC00567, LINC00654, LINC00661, LINC00837, LINC00879, LINC00905, LINC00930, LINC01015, LINC01019, LINC01206, LINC01606, LINC01815, LINC01838, LINC02076,
LINC02318, LINC02367, LINC02475, LINC02901, LRRC36, LRRIQ3, LRWD1, MAEL, MAGEA4, MAGEB2, MAGEC2, MAJIN, MARCHF10, MARCHF11, MEIOB, MEIOC, MEIOSIN, MEX3B, MEX3C, MGAT4D, MORC1, MORC2-AS1, MOV10L1, MRGBP, MROH2B,
MSL3B, MYADML, MYCBPAP, NAA11, NUP188, NUP210L, NUTM1, ODF2, PABPC3, PAPOLB, PASD1, PCSK4, PDHA2, PFN4, PHF7, PIH1D2, PIWIL1, PIWIL2, POM121L2, POTEC, PPM1G, PPP3R2, PRDM9, PRPS1L1, PRR19,
PRR23A, PRRC2A, PSMA8, RAB11FIP5, RAD51AP2, RBM44, RBM46, RBMXL2, REC114, REDIC1, REXO5, RGS22, RIBC2, RNF113B, RNF17, RNF32, ROPN1, RPL10L, RPL39L, RSPH6A, RUVBL2, SAMD15, SAYSD1, SCAND3, SENP1,
SEPTIN12, SHCBP1L, SLC25A31, SLC25A3P1, SLC6A16, SLC9B1, SLCO6A1, SMC1B, SOX30, SPACA1, SPATA22, SPATA31C1, SPATA31C2, SPATA31D1, SPATA31F1, SPATA33, SPATA8, SPDYA, SPESP1, SPINK2, SPO11, SRRM2-AS1, SSX3, STAG3, STK31,
STKLD1, SYCE1, SYCE2, SYCE3, SYCP1, SYCP2, SYCP3, SYNGR4, TBL2, TCAM1P, TCP10L3, TDRD1, TDRD10, TDRD12, TDRD5, TDRG1, TERB1, TERB2, TESMIN, TEX101, TEX30, TKTL2, TMEM225B, TMPRSS12, TOPAZ1,
TPD52L3, TPTE2, TSGA10, TSPYL6, TTC21A, TTC29, TTLL13, TUBA3C, TUBA3D, TUBB4B, TULP2, USP29, WDR62, WDR87, YBX2, ZC3H14, ZCWPW1, ZFAND4, ZMYND10, ZNF473, ZNF541, ZNF560, ZNF729, ZPBP, ZPBP2
